Mitochondrial pyruvate carrier deficiency ORPHA:447784
Homo sapiens, Enrichr library Orphanet Augmented 2021

Set type: genes associated with a disease
Resource: http://www.orphadata.org/

Genes (101):
- ACADM (acyl-CoA dehydrogenase medium chain)
- ANAPC13 (anaphase promoting complex subunit 13)
- ARL6IP5 (ARF like GTPase 6 interacting protein 5)
- ARLN (allregulin)
- ASB8 (ankyrin repeat and SOCS box containing 8)
- ATG4A (autophagy related 4A cysteine peptidase)
- ATP5IF1 (ATP synthase inhibitory factor subunit 1)
- ATP5MG (ATP synthase membrane subunit g)
- ATP5MK (ATP synthase membrane subunit k)
- ATP5PB (ATP synthase peripheral stalk-membrane subunit b)
- ATP5PF (ATP synthase peripheral stalk subunit F6)
- ATP5PO (ATP synthase peripheral stalk subunit OSCP)
- ATP6V1E1 (ATPase H+ transporting V1 subunit E1)
- BLOC1S1 (biogenesis of lysosomal organelles complex 1 subunit 1)
- BORCS7 (BLOC-1 related complex subunit 7)
- C11orf71 (chromosome 11 open reading frame 71)
- C1D (C1D nuclear receptor corepressor)
- CCDC28A (coiled-coil domain containing 28A)
- CDADC1 (cytidine and dCMP deaminase domain containing 1)
- COA5 (cytochrome c oxidase assembly factor 5)
- COMMD3 (COMM domain containing 3)
- COX14 (cytochrome c oxidase assembly factor COX14)
- COX17 (cytochrome c oxidase copper chaperone COX17)
- COX4I1 (cytochrome c oxidase subunit 4I1)
- COX5B (cytochrome c oxidase subunit 5B)
- COX6B1 (cytochrome c oxidase subunit 6B1)
- COX7A2 (cytochrome c oxidase subunit 7A2)
- COXFA4 (cytochrome c oxidase associated subunit FA4)
- CRYL1 (crystallin lambda 1)
- CWC15 (CWC15 spliceosome associated protein)
- DECR1 (2,4-dienoyl-CoA reductase 1)
- EIF1B (eukaryotic translation initiation factor 1B)
- EMC7 (ER membrane protein complex subunit 7)
- ETFDH (electron transfer flavoprotein dehydrogenase)
- ETFRF1 (electron transfer flavoprotein regulatory factor 1)
- FBXO8 (F-box protein 8)
- FUNDC2 (FUN14 domain containing 2)
- GABARAPL2 (GABA type A receptor associated protein like 2)
- GHITM (growth hormone inducible transmembrane protein)
- GOLGA7 (golgin A7)
- HADHB (hydroxyacyl-CoA dehydrogenase trifunctional multienzyme complex subunit beta)
- HIGD1A (HIG1 hypoxia inducible domain family member 1A)
- ISCU (iron-sulfur cluster assembly enzyme)
- KGD4 (alpha-ketoglutarate dehydrogenase subunit 4)
- LAMTOR3 (late endosomal/lysosomal adaptor, MAPK and MTOR activator 3)
- LAMTOR5 (late endosomal/lysosomal adaptor, MAPK and MTOR activator 5)
- LMBRD1 (LMBR1 domain containing 1)
- LYPLAL1 (lysophospholipase like 1)
- LYRM1 (LYR motif containing 1)
- MCEE (methylmalonyl-CoA epimerase)
- MED4 (mediator complex subunit 4)
- MPC1 (mitochondrial pyruvate carrier 1)
- MPC2 (mitochondrial pyruvate carrier 2)
- MRPS14 (mitochondrial ribosomal protein S14)
- MTFR1L (mitochondrial fission regulator 1 like)
- MTIF3 (mitochondrial translational initiation factor 3)
- NDUFA1 (NADH:ubiquinone oxidoreductase subunit A1)
- NDUFA12 (NADH:ubiquinone oxidoreductase subunit A12)
- NDUFA5 (NADH:ubiquinone oxidoreductase subunit A5)
- NDUFA6 (NADH:ubiquinone oxidoreductase subunit A6)
- NDUFB3 (NADH:ubiquinone oxidoreductase subunit B3)
- NDUFB5 (NADH:ubiquinone oxidoreductase subunit B5)
- NDUFB6 (NADH:ubiquinone oxidoreductase subunit B6)
- NDUFB8 (NADH:ubiquinone oxidoreductase subunit B8)
- NDUFC1 (NADH:ubiquinone oxidoreductase subunit C1)
- NDUFV2 (NADH:ubiquinone oxidoreductase core subunit V2)
- NFU1 (NFU1 iron-sulfur cluster scaffold)
- NIPSNAP3A (nipsnap homolog 3A)
- PAIP2 (poly(A) binding protein interacting protein 2)
- PCMT1 (protein-L-isoaspartate (D-aspartate) O-methyltransferase)
- PHYH (phytanoyl-CoA 2-hydroxylase)
- PLPBP (pyridoxal phosphate binding protein)
- POLR3GL (RNA polymerase III subunit GL)
- PPP1R7 (protein phosphatase 1 regulatory subunit 7)
- PRADC1 (protease associated domain containing 1)
- RBM18 (RNA binding motif protein 18)
- RWDD1 (RWD domain containing 1)
- SAP18 (Sin3A associated protein 18)
- SBDS (SBDS ribosome maturation factor)
- SCP2 (sterol carrier protein 2)
- SDHB (succinate dehydrogenase complex iron sulfur subunit B)
- SDHD (succinate dehydrogenase complex subunit D)
- SELENOK (selenoprotein K)
- SELENOT (selenoprotein T)
- SFT2D1 (SFT2 domain containing 1)
- SLC25A20 (solute carrier family 25 member 20)
- SMDT1 (single-pass membrane protein with aspartate rich tail 1)
- SMIM19 (small integral membrane protein 19)
- SNX3 (sorting nexin 3)
- SUCLG1 (succinate-CoA ligase GDP/ADP-forming subunit alpha)
- TMEM242 (transmembrane protein 242)
- TMEM59 (transmembrane protein 59)
- TMEM9B (TMEM9 domain family member B)
- UQCR10 (ubiquinol-cytochrome c reductase, complex III subunit X)
- UQCR11 (ubiquinol-cytochrome c reductase, complex III subunit XI)
- UQCRC2 (ubiquinol-cytochrome c reductase core protein 2)
- UQCRFS1 (ubiquinol-cytochrome c reductase, Rieske iron-sulfur polypeptide 1)
- UQCRQ (ubiquinol-cytochrome c reductase complex III subunit VII)
- VDAC3 (voltage dependent anion channel 3)
- VPS29 (VPS29 retromer complex component)
- WASHC3 (WASH complex subunit 3)
